Transcription factor: DMRTA1 (DMRT like family A1)
Species: Homo sapiens
Database: DoRothEA, low-confidence levels D and E
Confidence scale: A (highest, curated) to E (lowest, predicted from motifs or co-expression)

Confidence E, positive mode of regulation (172):
ABHD10 ACOT13 ACVR1C ADGRV1 ALAD ALDH2 ALDH3A2 ALDH5A1 ALDH7A1 ANKEF1 ARHGAP23 ARID5A ATPAF1 BRCC3 BTC C1QTNF1 C9orf152 CAT CCDC121 CDKN2A CDO1 CDS1 CEBPA CHMP4C CLTRN
CLUL1 CMBL CSPG4 CXADR CYB5A CYP39A1 DCLRE1A DCPH1 DCUN1D3 DDAH1 DECR1 DHFR DNAJC19 DNAJC28 ECHS1 ECI2 EHHADH ELMOD3 EPB41L4B EPHA5 EPHX2 ESRRG FAH FAM174B FAM47E
FANCF FBXO27 FITM2 FOXA1 FRK FSTL3 FUNDC1 GFPT2 GHR GJB1 GKAP1 GLRB GOLPH3L GPAM GPATCH11 GPT GPT2 HADH HINT2 HLCS HOMER2 HSDL2 IDH1 ISCA2 ITGA5
KBTBD3 KBTBD7 KCTD10 KRT10-AS1 L2HGDH LDHD LMO7 LNX1 LRATD2 LYPLAL1 MACIR MARVELD2 MCCC1 MCCC2 MLLT3 MLPH MMUT MRPL35 MRPL44 MTARC1 MTHFS MTRES1 MUC15 MYCL NIPSNAP1
NT5DC1 NUDT19 OARD1 OCLN OXSM PAFAH2 PAIP2B PALS1 PANK1 PATJ PCCB PCYOX1 PDE3B PDIK1L PDP2 PDSS2 PECR PEX11A PGAP4 PIERCE2 PLEKHO2 PLS1 PPM1H PPM1K PPP1R18
PTER PTGR2 PTPN3 QDPR RAB3IP RARA RAVER2 RBM47 RETSAT RIDA RMI1 RMND1 RNF43 RSPH3 SCAND3 SCP2 SH3YL1 SIX1 SLC46A1 SLC67A2 SLITRK6 SP5 SPR SPSB1 SPTLC3
STRBP STX19 SUCLG1 SUOX TF THEM6 TIMCC TM7SF2 TMEM60 TMPRSS2 TOM1L1 TPD52 TRMT10A TRMT1L TST TTPA TUBB6 VSIG10 XK YIPF3 ZBED3 ZNF816
